Organism: Schizosaccharomyces pombe
Source: PomBase single-locus phenotype annotations

Genes whose perturbation gives this phenotype (10):
- set1 (histone H3-K4 methyltransferase Set1): set1delta (deletion, Western blot assay) PMID:38181050
- pmt3 (small ubiquitin-like modifier pmt3): pmt3-KallR (amino_acid_mutation, Not assayed or wild type, Western blot assay) PMID:41330900
- ubp15 (ubiquitin hydrolase Ubp15): ubp15delta (deletion, Western blot assay) PMID:27151298
- bqt3 (bouquet formation protein Bqt3): bqt3delta (deletion, Western blot assay) PMID:37694715
- ump1 (proteasome maturation factor Ump1): ump1delta (deletion, Western blot assay) PMID:39473973
- rpn10 (proteasome regulatory particle base subunit RPN10): rpn10delta (deletion, gel electrophoresis) PMID:22906049
- ubp2 (ubiquitin hydrolase Ubp2): ubp2-NES (fusion_or_chimera, Not assayed or wild type, Western blot assay) PMID:27151298
- rpn12 (proteasome regulatory particle lid subunit RPN12): rpn12-K29A,Q76A (amino_acid_mutation, Not assayed or wild type, gel electrophoresis) PMID:22906049; mts3-1 (unknown, Not assayed or wild type, western blot used in manual assertion) PMID:16252005; mts3-1 (unknown, Not assayed or wild type, gel electrophoresis) PMID:28366744
- dss1 (proteasome regulatory particle lid subunit Dss1): rpn15-UBS-II (amino_acid_mutation, Not assayed or wild type, Western blot assay) PMID:25306921; dss1delta (deletion, Western blot assay) PMID:25306921; rpn15-UBS-I (amino_acid_mutation, Not assayed or wild type, Western blot assay) PMID:25306921; 1 more
- rpn11 (proteasome regulatory particle lid subunit RPN11): pad1-1 (amino_acid_mutation, Not assayed or wild type, gel electrophoresis) PMID:9727008

Further genes annotated to more specific terms (2):
- ubp12 (CSN-associated deubiquitinating enzyme Ubp12)
- ubp16 (ubiquitin hydrolase Ubp16)

Phenotype: increased level of ubiquitinated protein in cell during vegetative growth
A cell phenotype in which the amount of ubiquitinated protein measured in the cell is higher than normal when the cell is in the vegetative growth phase of the life cycle. Total protein or a specific protein may be affected.
Identifier: FYPO:0002774
Synonyms: increased ubiquitinated protein level during vegetative growth
Parent terms: is a increased protein level during vegetative growth
Child terms with annotated genes: increased level of ubiquitinated protein in cell during cellular response to methyl methanesulfonate (4)
